abnormal incisor morphology
Mus musculus (genes given as human orthologs), Harmonizome dataset MPO Gene-Phenotype Associations

any structural anomaly of the teeth, normally consisting of two pairs, top and bottom, of the long teeth that are the most anterior and prominent in the jaw (Mammalian Phenotype Ontology, MP_0005358)

Link: http://www.informatics.jax.org/searches/Phat.cgi?id=MP:0005358
Set type: phenotype
Association: gene-phenotype associations from phenotyping studies of knockout mice
Measurement: association by various assays depending on phenotype

Genes (79):
- ACVR2A (activin A receptor type 2A)
- AGPAT2 (1-acylglycerol-3-phosphate O-acyltransferase 2)
- AMBN (ameloblastin)
- AMELY (amelogenin Y-linked)
- ANTXR1 (ANTXR cell adhesion molecule 1)
- BCL11B (BCL11 transcription factor B)
- BMP7 (bone morphogenetic protein 7)
- CCND1 (cyclin D1)
- CDON (cell adhesion associated, oncogene regulated)
- CHUK (component of inhibitor of nuclear factor kappa B kinase complex)
- CSF1 (colony stimulating factor 1)
- CTNNB1 (catenin beta 1)
- DISP1 (dispatched RND transporter family member 1)
- DLX5 (distal-less homeobox 5)
- EDA (ectodysplasin A)
- EDAR (ectodysplasin A receptor)
- EDARADD (EDAR associated via death domain)
- ENAM (enamelin)
- EVC (EvC ciliary complex subunit 1)
- EXOC3L2 (exocyst complex component 3 like 2)
- FAM20A (FAM20A golgi associated secretory pathway pseudokinase)
- FGF10 (fibroblast growth factor 10)
- FGFR1 (fibroblast growth factor receptor 1)
- FGFR2 (fibroblast growth factor receptor 2)
- FGFR3 (fibroblast growth factor receptor 3)
- FIG4 (FIG4 phosphoinositide 5-phosphatase)
- FOXA2 (forkhead box A2)
- FST (follistatin)
- FUZ (fuzzy planar cell polarity protein)
- GJA1 (gap junction protein alpha 1)
- GLI2 (GLI family zinc finger 2)
- IDUA (alpha-L-iduronidase)
- IFT27 (intraflagellar transport 27)
- INHBA (inhibin subunit beta A)
- IRF6 (interferon regulatory factor 6)
- ITGA11 (integrin subunit alpha 11)
- KDM4B (lysine demethylase 4B)
- LAMC2 (laminin subunit gamma 2)
- LEF1 (lymphoid enhancer binding factor 1)
- LMNA (lamin A/C)
- LPAR1 (lysophosphatidic acid receptor 1)
- LRP4 (LDL receptor related protein 4)
- LRP6 (LDL receptor related protein 6)
- LTBP1 (latent transforming growth factor beta binding protein 1)
- LTBP3 (latent transforming growth factor beta binding protein 3)
- MITF (melanocyte inducing transcription factor)
- MMP14 (matrix metallopeptidase 14)
- MSX1 (msh homeobox 1)
- MTF2 (metal response element binding transcription factor 2)
- NECTIN1 (nectin cell adhesion molecule 1)
- NECTIN3 (nectin cell adhesion molecule 3)
- NFE2L2 (NFE2 like bZIP transcription factor 2)
- NFIC (nuclear factor I C)
- NPR2 (natriuretic peptide receptor 2)
- OSR2 (odd-skipped related transciption factor 2)
- OSTM1 (osteoclastogenesis associated transmembrane protein 1)
- PAX9 (paired box 9)
- PC (pyruvate carboxylase)
- PITX2 (paired like homeodomain 2)
- POSTN (periostin)
- PTCH1 (patched 1)
- RUNX2 (RUNX family transcription factor 2)
- SATB2 (SATB homeobox 2)
- SLC20A2 (solute carrier family 20 member 2)
- SLC25A21 (solute carrier family 25 member 21)
- SLC39A13 (solute carrier family 39 member 13)
- SOSTDC1 (sclerostin domain containing 1)
- SP6 (Sp6 transcription factor)
- SPARC (secreted protein acidic and cysteine rich)
- SPRY4 (sprouty RTK signaling antagonist 4)
- SRC (SRC proto-oncogene, non-receptor tyrosine kinase)
- TBX1 (T-box transcription factor 1)
- TCIRG1 (T cell immune regulator 1, ATPase H+ transporting V0 subunit a3)
- TGFB1 (transforming growth factor beta 1)
- TRAF6 (TNF receptor associated factor 6)
- VAX1 (ventral anterior homeobox 1)
- VEGFA (vascular endothelial growth factor A)
- ZIC5 (Zic family zinc finger 5)
- ZMPSTE24 (zinc metallopeptidase STE24)
